Organism: Homo sapiens
Source: Probes & Drugs

Targets (11):
- GLA (galactosidase alpha): biochemical pActivity 4.45
- TGR: biochemical pActivity 4.35
- CASP1 (caspase 1): biochemical pActivity 4.8
- TSHR (thyroid stimulating hormone receptor): biochemical pActivity 6.5
- HSD17B10 (hydroxysteroid 17-beta dehydrogenase 10): biochemical pActivity 5.85
- GAA (alpha glucosidase): biochemical pActivity 4.5
- CASP7 (caspase 7): biochemical pActivity 4.8
- MAPT (microtubule associated protein tau): biochemical pActivity 4.65
- ALDH1A1 (aldehyde dehydrogenase 1 family member A1): biochemical pActivity 4.6
- HPGD (15-hydroxyprostaglandin dehydrogenase): biochemical pActivity 4.75
- KDM4E (lysine demethylase 4E): biochemical pActivity 4.55

Compound: PD233834
